# Gaucher's disease type III

Organism: Caenorhabditis elegans
Source: Alliance of Genome Resources disease annotations
Evidence codes: IEA electronic annotation

A Gaucher's disease characterized by later onset and slower progession of neurological deterioration compared to type II that has material basis in homozygous or compound heterozygous mutation in the GBA1 gene on chromosome 1q22.

Associated genes (4):
- gba-1 (Putative glucosylceramidase 1): implicated via orthology, IEA based on GBA1 (Hsa)
- gba-3 (Putative glucosylceramidase 3): implicated via orthology, IEA based on GBA1 (Hsa)
- gba-2 (Putative glucosylceramidase 2): implicated via orthology, IEA based on GBA1 (Hsa)
- gba-4 (Putative glucosylceramidase 4): implicated via orthology, IEA based on GBA1 (Hsa)

Identifier: DOID:0110959
Synonyms: Gaucher disease, chronic neuronopathic type; Gaucher disease, juvenile and adult, cerebral; Gaucher disease, subacute neuronopathic form; Gaucher disease, subacute neuronopathic type; Gaucher disease type 3; Gaucher disease type III
Parent terms: is a autosomal recessive disease; is a Gaucher's disease
Child terms with annotated genes: Gaucher's disease type IIIC (4)
